# o,p'-DDT

Organism: Homo sapiens
Source: Harmonizome dataset CTD Gene-Chemical Interactions
Set type: chemical
Association: gene-chemical associations by manual literature curation
Measurement: association by literature curation

Genes (41):
SHBG, BCL2, CYP2B6, MAPK8, ABCB1, MAPK1, PGR, CASP3, CYP1A1, AR, PTGS2, ESR2, ABCG2, FOS, ESR1, JUN, MAP2K6, LHB, GNRH1, ERBB2, MAPK3, NR1I2, PRKACA, NCOA1, PRL,
KCNH2, ELK1, TP53, MAPK9, PI4KA, NR1I3, KCNA3, CYP19A1, NOTCH1, CREBBP, CREB1, LTF, C3, CYP3A4, MAPK14, AHR

Link: http://ctdbase.org/detail.go?type=chem&acc=C016340
